# Polyradiculopathy

Organism: Homo sapiens
Source: Harmonizome dataset DISEASES Text-mining Gene-Disease Association Evidence Scores 2025
Set type: disease
Association: gene-disease associations from automated text-mining of biomedical literature
Measurement: association by text-mining

Genes (56):
- NFASC (neurofascin)
- CNTN1 (contactin 1)
- DPYSL5 (dihydropyrimidinase like 5)
- CNTNAP1 (contactin associated protein 1)
- AMPH (amphiphysin)
- KLHL11 (kelch like family member 11)
- MAG (myelin associated glycoprotein)
- BIN1 (bridging integrator 1)
- CD4 (CD4 molecule)
- OR5H15 (olfactory receptor family 5 subfamily H member 15)
- CNTNAP2 (contactin associated protein 2)
- LUZP4 (leucine zipper protein 4)
- GLDN (gliomedin)
- CKMT2 (creatine kinase, mitochondrial 2)
- CKB (creatine kinase B)
- CKMT1B (creatine kinase, mitochondrial 1B)
- CKM (creatine kinase, M-type)
- LGI1 (leucine rich glioma inactivated 1)
- OR2G3 (olfactory receptor family 2 subfamily G member 3)
- MOG (myelin oligodendrocyte glycoprotein)
- OR8K5 (olfactory receptor family 8 subfamily K member 5)
- OR6M1 (olfactory receptor family 6 subfamily M member 1)
- OR2L2 (olfactory receptor family 2 subfamily L member 2)
- MYOM2 (myomesin 2)
- MUSK (muscle associated receptor tyrosine kinase)
- CD8A (CD8 subunit alpha)
- GAD2 (glutamate decarboxylase 2)
- ACE2 (angiotensin converting enzyme 2)
- OR5AR1 (olfactory receptor family 5 subfamily AR member 1)
- MBP (myelin basic protein)
- PNMA2 (PNMA family member 2)
- ACE (angiotensin I converting enzyme)
- CRP (C-reactive protein)
- ALB (albumin)
- ZIC4 (Zic family zinc finger 4)
- CTTNBP2 (cortactin binding protein 2)
- NEFL (neurofilament light chain)
- OR14J1 (olfactory receptor family 14 subfamily J member 1)
- GPT (glutamic--pyruvic transaminase)
- TNF (tumor necrosis factor)
- SEPTIN5 (septin 5)
- DPP10 (dipeptidyl peptidase like 10)
- DAAM2 (dishevelled associated activator of morphogenesis 2)
- GBE1 (1,4-alpha-glucan branching enzyme 1)
- DPP6 (dipeptidyl peptidase like 6)
- SOX1 (SRY-box transcription factor 1)
- GRM1 (glutamate metabotropic receptor 1)
- TRAF3 (TNF receptor associated factor 3)
- ADAM22 (ADAM metallopeptidase domain 22)
- OR51V1 (olfactory receptor family 51 subfamily V member 1)
- FAM177B (family with sequence similarity 177 member B)
- IL6 (interleukin 6)
- PRTN3 (proteinase 3)
- RCVRN (recoverin)
- SEPTIN9 (septin 9)
- CD68 (CD68 molecule)
